alexithymia
Drosophila melanogaster, Alliance of Genome Resources disease annotations

An agnosia that is a deficiency in understanding, processing, or describing emotions.

Identifier: DOID:0060131
Parent terms: is a agnosia
Evidence codes: IEA electronic annotation

Associated genes (1):
- SerT (Serotonin transporter): implicated via orthology, IEA based on SLC6A4 (Hsa)
